Compound: Luteoloside
Species: Homo sapiens
Database: Probes & Drugs

Targets (9):
- ACHE (acetylcholinesterase (Yt blood group)): biochemical pActivity 4.13
- DYRK1A (dual specificity tyrosine phosphorylation regulated kinase 1A): biochemical pActivity 4.9
- IL2 (interleukin 2): biochemical pActivity 7.7
- L3MBTL1 (L3MBTL histone methyl-lysine binding protein 1): biochemical pActivity 5.4
- PTPN1 (protein tyrosine phosphatase non-receptor type 1): biochemical pActivity 4.15
- TDP1 (tyrosyl-DNA phosphodiesterase 1): biochemical pActivity 5.15
- TNF (tumor necrosis factor): biochemical pActivity 6.1
- XDH (xanthine dehydrogenase): biochemical pActivity 4.12
- XK (X-linked Kx blood group antigen, Kell and VPS13A binding protein): biochemical pActivity 4.23
